Set: hsa-miR-4639-3p
Species: Homo sapiens
Database: Harmonizome dataset TargetScan Predicted Nonconserved microRNA Targets
Link: http://www.targetscan.org/cgi-bin/targetscan/vert_70/targetscan.cgi?mirg=hsa-miR-4639-3p
Set type: microRNA
Association: target gene-microRNA associations predicted using nonconserved miRNA seed sequences
Measurement: association by computational motif search

Genes (486):
TIA1 SKA3 C2CD4A TMED7 MREG CD55 FAM149A MAP7 TDRD10 EMX2 DCAF12L1 SHE ZNF354B MCMDC2 CCNC NPNT CABCOCO1 ADTRP SLC6A5 RBBP4 LPAR1 ZC3HC1 ENC1 PRB1 PATE2
WDR33 DGKE KCNK1 DKK1 PRB2 BRPF3 TSC22D3 GDPD2 WDPCP CCR9 ACSM2A FMN1 CNST CCDC112 DRICH1 LPAR5 CLINT1 LBH PAX3 MAGEB4 PPM1L XPO4 SIPA1L2 PLRG1 GNRHR
POLR1D YARS1 MASTL CRYBB2 ILF3 FNBP1L TMOD2 AAGAB OLR1 NXNL1 CDS1 ACSM2B TNFRSF9 RPTOR PTGER3 SMIM7 CXCR2 TRIM25 ZSCAN2 VAPA VEPH1 KAZN RABIF CBX8 RGSL1
UBE3B LAGE3 GLYATL1 RSAD1 SURF6 UBP1 CHRNB3 ANO10 HSPD1 LANCL1 COQ7 EIF4G3 ZNF697 ZNF691 PSAT1 PHF20L1 TAF5L TSHR SLC17A4 PLEK2 XKR8 DCUN1D1 MPP2 HECW1 DTX4
MBD5 CAPZA1 UBXN7 FANCI EPPIN-WFDC6 ECHDC3 PRDM11 TIGIT SLC28A1 FBXL16 MATN1 PDE8A IL1RAP FAM169BP SNTB1 AGO2 TSC22D1 ZBTB43 GBF1 CDC23 GCDH PTPN1 POM121C CDH6 DCP2
ZNF287 AFDN SALL2 MCAT POLR3E TEP1 DHRS13 EOGT MROH8 TVP23C CYP3A4 SIM2 TMEM268 SLC2A6 ITGA9 CLIC2 GBP4 ARID3B SOWAHD SORL1 BTN3A2 NLGN4X DPH6 CDH20 GCNT3
ARHGAP18 ASPH AMBRA1 HS3ST4 ARHGEF7 LYPD1 CD27 TK2 LINC02877 GFI1 ARL1 GEMIN8 HAUS2 TPD52L3 ATG10 NIFK TMTC3 PTGIR HEY2 C1orf116 KCNA4 ZNF484 ZCCHC8 DENND4B MTURN
MASP2 LHCGR TRIM13 ZFAND5 ARFGAP1 RMND5A MAP1B ZNF20 RAVER2 ZNF527 BLOC1S5 INKA2 ADAT2 TRIP11 CCDC43 PRPF38A CATSPERE PPP6R1 RUNX2 AKR1C2 SAP18 EIF2B5 IQCH DPT MRTO4
REST LRRTM1 PHOSPHO1 BHLHE22 LYSMD4 THAP5 CHRNE C22orf46P MBD2 GRIA4 PODXL TERF2IP AREL1 CLIC5 PDE5A ZC3H4 KCNJ16 VSIG10L NUDT12 BCL11A ITGB3 MAP2K1 FKBP4 MED24 AKAP10
GOLGA6L10 GOLGA6L9 MDFIC CMAS ALS2 RALGDS ZNF449 DGCR6L SFXN5 RCOR3 MMS22L C11orf87 EPB41L5 TRIM7 ANKS1A RNLS ADCY1 HNRNPUL2 STOML3 CA5B PRR15L DGCR6 EXOSC2 CSF1R POU3F2
RBM23 NPAT SUCNR1 ITGA1 PDZRN3 BSDC1 BEAN1 DRAXIN PDE7B CACNB2 PKNOX1 TOX DPYD CCN2 KREMEN1 C19orf73 ZMYM1 NAT16 CNOT7 ZFP2 KLK3 CLNK RNF111 SIGLEC10 TGM2
PNPLA3 NCK1 BTG2 GOLGA8B GOLGA8A RFLNA MTR NEK9 ZNF664-RFLNA AURKA SIRAL2 PCGF3 SNX15 ACSM1 AKT1S1 KIF1C MIA3 PIP4P2 SNX30 CTAGE1 TM9SF1 ADAMTS6 VDR PRKRA NME9
CES2 MPST ZNF678 SOX10 KLF16 TENT4B EXO5 NUP153 CFAP418 SFPQ PELI1 CPSF7 CCDC144NL CADM3 MARVELD1 ZNF154 ACAT1 CNEP1R1 HOXA11 CAB39L PPM1K SNRNP27 ANGPTL7 CNGB3 GFM1
ATP1B4 TNFSF10 CSMD3 IL10RB ZFP1 MASP1 C6orf47 TLCD5 SIGLEC11 FBXO31 PDE4D MATN3 TLR4 ZBTB5 CSAD GJA5 MIR646HG ALG1 CDADC1 ELOVL6 APOLD1 MRPS11 C1orf115 METTL2B NDC1
KLKB1 PDGFD KIAA0319 RAD51 PCDHB5 TRIB1 GXYLT1 LARP4B LMO7 SH2D5 ELAPOR2 RRH GJA1 MYO15A ZNF395 ABCG5 SRR ACOT9 TBX5 REG4 LRATD1 DIRAS1 PNMA8A ENOSF1 AANAT
SPTLC2 SPRY3 RHOBTB2 SLC6A2 ZFAND6 PAGR1 BCL2 ZFY DEFB103B DKC1 MYEOV LRRC2 SLC30A8 OLIG2 SLC9A6 GAGE1 RAD54B PAPSS2 ZNF227 RPUSD4 HMGN2 ACACB ELK1 PM20D2 FGFBP3
SEPTIN11 CAB39 BCL2L13 BBX CIMAP2 CCDC68 CD59 NRL AP4E1 FIBIN ANKRD23 CD160 ATOSA DMAC2L ZBTB12 RHOBTB1 MED23 HNRNPC PIGO TMEM191C ANKDD1A GON4L TDRD9 ARPP21 ARL8B
NRG2 SERAC1 PHF19 ENPP1 ASB9 UNC13B RHOU PRDM2 CBL TMEM191B POLD3 CLEC3A EPHA10 GABRG2 ZNF83 DCDC2 DSG2 PGM5 UTP25 ARSJ ZNF81 HSF2BP KCNH5 PSD4 CYBB
WDR20 S1PR3 AKIRIN1 SLMAP CORIN MOCS1 HS3ST5 AIRE ZNF569 NBPF3 B3GNT4 CRYGN SLC45A2 ZKSCAN5 RFX3 GPAT3 AHCTF1 PBLD PABPC1L2A TIAM1 MOBP NUS1 SPAG7 SLC29A3 BET1
SLC39A8 WDR31 SPATA31D4 CDC50B SLC23A2 IBA57 DMRTC2 PABPC1L2B ISY1 RIMKLB SGMS2
